Organism: Xenopus tropicalis
Source: Gene Ontology annotations
Aspect: molecular function
Evidence codes: IBA biological aspect of ancestor; IEA electronic annotation

Genes annotated directly (2):
- ftsj3: enables, IEA
- fbl (fibrillarin): enables, IBA

Further genes annotated to more specific terms (15):
- bud23
- dimt1
- emg1
- fdxacb1 (ferredoxin-fold anticodon binding domain containing 1)
- mettl15
- mettl25b
- mettl5
- mrm2
- nop2 (NOP2 nucleolar protein)
- nsun5
- nsun6
- rrp8 (ribosomal RNA processing 8)
- tfb1m (transcription factor B1, mitochondrial)
- tfb2m (transcription factor B2, mitochondrial)
- zcchc4 (zinc finger CCHC-type containing 4)

GO term: rRNA methyltransferase activity
Catalysis of the transfer of a methyl group from S-adenosyl-L-methionine to a nucleoside residue in an rRNA molecule. The methyl group can be transfered to the nucleobase or to the ribose group of the nucleoside.
Identifier: GO:0008649
Parent terms: is a RNA methyltransferase activity; is a S-adenosylmethionine-dependent methyltransferase activity; is a catalytic activity, acting on a rRNA
Child terms with annotated genes: rRNA (adenine) methyltransferase activity (7); rRNA (cytosine) methyltransferase activity (4); rRNA (guanine) methyltransferase activity (2); rRNA (uridine) methyltransferase activity (3); rRNA (pseudouridine) methyltransferase activity (1)
